Organelle Fusion (GO:0048284)
Homo sapiens, Enrichr library GO Biological Process 2026

Set type: genes annotated to a Gene Ontology biological process
Resource: http://www.geneontology.org/

Genes (32):
- BAX (BCL2 associated X, apoptosis regulator)
- BCL2A1 (BCL2 related protein A1)
- CHCHD3 (coiled-coil-helix-coiled-coil-helix domain containing 3)
- CIDEA (cell death inducing DFFA like effector a)
- CIDEB (cell death inducing DFFA like effector b)
- CIDEC (cell death inducing DFFA like effector c)
- CYP26C1 (cytochrome P450 family 26 subfamily C member 1)
- EEA1 (early endosome antigen 1)
- FUNDC1 (FUN14 domain containing 1)
- GDAP1 (ganglioside induced differentiation associated protein 1)
- LDAH (lipid droplet associated hydrolase)
- MCL1 (MCL1 apoptosis regulator, BCL2 family member)
- MFN1 (mitofusin 1)
- MFN2 (mitofusin 2)
- MIEF1 (mitochondrial elongation factor 1)
- MIEF2 (mitochondrial elongation factor 2)
- MIGA1 (mitoguardin 1)
- MIGA2 (mitoguardin 2)
- NME3 (NME/NM23 nucleoside diphosphate kinase 3)
- OPA1 (OPA1 mitochondrial dynamin like GTPase)
- PLD6 (phospholipase D family member 6)
- PNPLA2 (patatin like domain 2, triacylglycerol lipase)
- RCC1L (RCC1 like)
- SIRT3 (sirtuin 3)
- STX3 (syntaxin 3)
- STX4 (syntaxin 4)
- THG1L (tRNA-histidine guanylyltransferase 1 like)
- TRABD (TraB domain containing)
- USP30 (ubiquitin specific peptidase 30)
- VPS11 (VPS11 core subunit of CORVET and HOPS complexes)
- VPS18 (VPS18 core subunit of CORVET and HOPS complexes)
- VPS39 (VPS39 subunit of HOPS complex)
